GO term: regulation of pyruvate decarboxylation to acetyl-CoA
Species: Macaca mulatta
Database: Gene Ontology annotations
Description: Any process that modulates the frequency, rate or extent of the chemical reactions and pathways resulting in the formation of acetyl-CoA from pyruvate. In most organisms, this pathway links glycolysis to the TCA cycle, by a series of three reactions carried out by a multisubunit complex called the 'pyruvate dehydrogenase complex', even though pyruvate dehydrogenase activity describes only one of those reactions.
Identifier: GO:0010510
Synonyms: regulation of acetyl-CoA biosynthetic process from pyruvate
Parent terms: is a regulation of acyl-CoA biosynthetic process
Regulates: regulates pyruvate decarboxylation to acetyl-CoA
Child terms with annotated genes: positive regulation of pyruvate decarboxylation to acetyl-CoA (2); negative regulation of pyruvate decarboxylation to acetyl-CoA (2)
Aspect: biological process
Evidence codes: IBA biological aspect of ancestor; IEA electronic annotation

Genes annotated directly (3):
- A0A5F7ZRZ2: involved in, IBA
- BCKDK (branched chain keto acid dehydrogenase kinase): involved in, IBA
- TPK1 (thiamin pyrophosphokinase 1): involved in, IEA

Genes annotated directly: involved in, IBA; IEA (4):
PDK1, PDK3, PDK2, PDK4

Further genes annotated to more specific terms (4):
PDP1, PDPR, PGK1, SIRT4
